# urease activator activity

Organism: Schizosaccharomyces pombe
Source: Gene Ontology annotations
Aspect: molecular function
Evidence codes: IBA biological aspect of ancestor

Increases the activity of urease by promoting the incorporation of nickel into the active site.

Genes annotated directly (3):
- ure4 (urease accessory protein UreD): enables, IBA
- ure6 (urease accessory protein ure6): enables, IBA
- ure7 (urease accessory protein UREG): enables, IBA

Identifier: GO:0018237
Synonyms: urease activase activity
Parent terms: is a enzyme activator activity
